Conus lenavati: curated Gene Ontology annotations
Source: UniProt-GOA
Evidence codes: ISS sequence or structural similarity

extracellular region (cellular component, GO:0005576)
- A0A0K8TUE2 (Consomatin Le1): located in, ISS
